GOMF_MOLECULAR_TRANSDUCER_ACTIVITY
Homo sapiens, MSigDB 2026.2.Hs, GO molecular function

molecular transducer activity

Exact source: GO:0060089

Members (1624):
A1BG, ABCA1, ABCA7, ABCC8, ABCC9, ABHD2, ACKR1, ACKR2, ACKR3, ACKR4, ACKR5, ACVR1, ACVR1B, ACVR1C, ACVR2A, ACVR2B, ACVRL1, ADAM22, ADCYAP1R1, ADGRA1, ADGRA2, ADGRA3, ADGRB1, ADGRB2, ADGRB3,
ADGRD1, ADGRD2, ADGRE1, ADGRE2, ADGRE3, ADGRE5, ADGRF1, ADGRF2P, ADGRF3, ADGRF4, ADGRF5, ADGRG1, ADGRG2, ADGRG3, ADGRG4, ADGRG5, ADGRG6, ADGRG7, ADGRL1, ADGRL2, ADGRL3, ADGRL4, ADGRV1, ADIPOR1, ADIPOR2,
ADORA1, ADORA2A, ADORA2B, ADORA3, ADRA1A, ADRA1B, ADRA1D, ADRA2A, ADRA2B, ADRA2C, ADRB1, ADRB2, ADRB3, AGER, AGTR1, AGTR2, AGTRAP, AHR, AHRR, AIM2, ALK, AMFR, AMHR2, AMOT, ANPEP,
ANTXR1, ANTXR2, ANTXRL, ANXA2R, ANXA9, APLNR, AR, ARNT, ASGR1, ASGR2, ATP6AP2, ATRN, AVPR1A, AVPR1B, AVPR2, AXL, B9D1, BCAM, BDKRB1, BDKRB2, BMPR1A, BMPR1B, BMPR2, BRS3, BSG,
BTLA, BTN1A1, C1QTNF6, C3AR1, C5AR1, C5AR2, CALCR, CALCRL, CARD8, CASR, CCKAR, CCKBR, CCR1, CCR10, CCR2, CCR3, CCR4, CCR5, CCR6, CCR7, CCR8, CCR9, CCRL2, CD14, CD160,
CD180, CD19, CD2, CD200R1, CD200R1L, CD207, CD209, CD226, CD244, CD247, CD27, CD28, CD300A, CD300C, CD300E, CD300H, CD300LB, CD300LD, CD300LF, CD300LG, CD33, CD36, CD38, CD3D, CD3E,
CD3G, CD4, CD40, CD44, CD46, CD47, CD5, CD69, CD7, CD72, CD74, CD79A, CD79B, CD80, CD84, CD86, CD8A, CD8B, CD8B2, CD93, CDON, CEACAM21, CELSR1, CELSR2, CELSR3,
CHAD, CHADL, CHRFAM7A, CHRM1, CHRM2, CHRM3, CHRM4, CHRM5, CHRNA1, CHRNA10, CHRNA2, CHRNA3, CHRNA4, CHRNA5, CHRNA6, CHRNA7, CHRNA9, CHRNB1, CHRNB2, CHRNB3, CHRNB4, CHRND, CHRNE, CHRNG, CLDN3,
CLDN4, CLEC10A, CLEC12A, CLEC17A, CLEC1A, CLEC1B, CLEC2D, CLEC4A, CLEC4C, CLEC4D, CLEC4E, CLEC4F, CLEC4G, CLEC4M, CLEC6A, CLEC7A, CLECL1, CMKLR1, CMKLR2, CNR1, CNR2, CNTFR, CNTNAP1, COLEC12, CPN2,
CR1, CR2, CRCP, CRHR1, CRHR2, CRIM1, CRLF1, CRLF2, CRY1, CRY2, CSF1R, CSF2RA, CSF2RB, CSF3R, CSPG4, CTSH, CUBN, CUL5, CX3CR1, CXCR1, CXCR2, CXCR3, CXCR4, CXCR5, CXCR6,
CYSLTR1, CYSLTR2, DAG1, DCBLD1, DCBLD2, DCC, DDR1, DDR2, DERL1, DHX16, DMBT1, DNER, DRD1, DRD2, DRD3, DRD4, DRD5, EBI3, EDA2R, EDAR, EDNRA, EDNRB, EFEMP1, EFNA3, EFNA4,
EFNB3, EGFR, EIF2D, ELFN1, ELFN2, ELOVL4, ENG, EPHA1, EPHA10, EPHA2, EPHA3, EPHA4, EPHA5, EPHA6, EPHA7, EPHA8, EPHB1, EPHB2, EPHB3, EPHB4, EPHB6, EPOR, ERBB2, ERBB3, ERBB4,
ESR1, ESR2, ESRRA, ESRRB, ESRRG, EVI2A, EXTL3, F2, F2R, F2RL1, F2RL2, F2RL3, F3, FAS, FBXW7-AS1, FCAMR, FCAR, FCER1A, FCER1G, FCER2, FCGR1A, FCGR1BP, FCGR2A, FCGR2B, FCGR2C,
FCGR3A, FCGR3B, FCMR, FCN1, FCN2, FCN3, FCRL1, FCRL2, FCRL3, FCRL4, FCRL5, FCRL6, FCRLA, FCRLB, FFAR1, FFAR2, FFAR3, FFAR4, FGFR1, FGFR2, FGFR3, FGFR4, FGFRL1, FKBP3, FLT1,
FLT3, FLT4, FOLR1, FOLR2, FOLR3, FPR1, FPR2, FPR3, FSHR, FZD1, FZD10, FZD2, FZD3, FZD4, FZD5, FZD6, FZD7, FZD8, FZD9, GABBR1, GABBR2, GABRA1, GABRA2, GABRA3, GABRA4,
GABRA5, GABRA6, GABRB1, GABRB2, GABRB3, GABRD, GABRE, GABRG1, GABRG2, GABRG3, GABRP, GABRQ, GABRR1, GABRR2, GABRR3, GAL, GALR1, GALR2, GALR3, GCGR, GFRA1, GFRA2, GFRA3, GFRA4, GFRAL,
GHR, GHRHR, GHSR, GIPR, GLP1R, GLP2R, GLRA1, GLRA2, GLRA3, GLRB, GNAT2, GNRHR, GNRHR2, GP1BA, GP1BB, GP6, GPA33, GPBAR1, GPC4, GPC6, GPER1, GPR101, GPR119, GPR12, GPR132,
GPR135, GPR139, GPR141, GPR142, GPR143, GPR146, GPR148, GPR149, GPR15, GPR150, GPR151, GPR152, GPR153, GPR156, GPR157, GPR158, GPR161, GPR162, GPR17, GPR171, GPR173, GPR174, GPR176, GPR179, GPR18,
GPR183, GPR19, GPR20, GPR21, GPR22, GPR25, GPR26, GPR27, GPR3, GPR31, GPR32, GPR32P1, GPR33, GPR34, GPR35, GPR37, GPR37L1, GPR39, GPR4, GPR42, GPR45, GPR50, GPR52, GPR55, GPR6,
GPR61, GPR62, GPR63, GPR65, GPR68, GPR75, GPR78, GPR82, GPR83, GPR84, GPR85, GPR87, GPR88, GPRC5A, GPRC5B, GPRC5C, GPRC5D, GPRC6A, GRIA1, GRIA2, GRIA3, GRIA4, GRID1, GRID2, GRIK1,
GRIK2, GRIK3, GRIK4, GRIK5, GRIN1, GRIN2A, GRIN2B, GRIN2C, GRIN2D, GRIN3A, GRIN3B, GRM1, GRM2, GRM3, GRM4, GRM5, GRM6, GRM7, GRM8, GRPR, GUCY2C, GUCY2D, GUCY2F, GZMK, HAVCR2,
HCAR1, HCAR2, HCAR3, HCRTR1, HCRTR2, HJV, HLA-DOA, HLA-DOB, HLA-DPA1, HLA-DQA1, HLA-DQA2, HLA-DQB1, HLA-DQB2, HLA-DRB3, HMCN2, HNF4A, HNF4G, HPGD, HRH1, HRH2, HRH3, HRH4, HTR1A, HTR1B, HTR1D,
HTR1E, HTR1F, HTR2A, HTR2B, HTR2C, HTR3A, HTR3B, HTR3C, HTR3D, HTR3E, HTR4, HTR5A, HTR6, HTR7, ICAM1, ICOS, IFIH1, IFNAR1, IFNAR2, IFNGR1, IFNGR2, IFNLR1, IGF1R, IGF2R, IGFALS,
IGSF1, IGSF6, IGSF8, IL10RA, IL10RB, IL11RA, IL12B, IL12RB1, IL12RB2, IL13RA1, IL13RA2, IL15RA, IL17RA, IL17RB, IL17RC, IL17RD, IL17RE, IL17REL, IL18R1, IL18RAP, IL1R1, IL1R2, IL1RAP, IL1RAPL2, IL20RA,
IL20RB, IL21R, IL22RA1, IL22RA2, IL23R, IL27RA, IL2RA, IL2RB, IL2RG, IL31RA, IL33R, IL36R, IL3RA, IL40, IL4R, IL5RA, IL6R, IL6ST, IL7R, IL9R, INPP5K, INSR, INSRR, INTS6, ITGA1,
ITGA10, ITGA11, ITGA2, ITGA2B, ITGA3, ITGA4, ITGA5, ITGA6, ITGA7, ITGA8, ITGA9, ITGAD, ITGAE, ITGAL, ITGAM, ITGAV, ITGAX, ITGB1, ITGB2, ITGB3, ITGB6, ITGB8, IZUMO1R, JMJD6, KCTD12,
KCTD16, KCTD8, KDR, KIR2DL1, KIR2DL2, KIR2DL3, KIR2DL4, KIR2DL5A, KIR2DL5B, KIR2DS1, KIR2DS2, KIR2DS3, KIR2DS4, KIR2DS5, KIR3DL1, KIR3DL2, KIR3DL3, KIR3DS1, KIR3DX1, KISS1R, KIT, KLRB1, KLRC1, KLRC2, KLRC3,
KLRC4, KLRC4-KLRK1, KLRD1, KLRF1, KLRG1, KLRK1, KREMEN1, KREMEN2, KRT1, L1CAM, LAG3, LAIR1, LAIR2, LANCL1, LBP, LEPR, LGR4, LGR5, LGR6, LHCGR, LIFR, LILRA1, LILRA2, LILRA3, LILRA4,
LILRA5, LILRA6, LILRB1, LILRB2, LILRB3, LILRB4, LILRB5, LINGO1, LINGO2, LINGO3, LINGO4, LMBR1, LMBR1L, LPAR1, LPAR2, LPAR3, LPAR4, LPAR5, LPAR6, LRIG1, LRIG2, LRIG3, LRP1, LRP4, LRP5,
LRP6, LRP8, LRRC15, LRRC17, LRRC19, LRRC24, LRRC32, LRRC3B, LRRC3C, LRRN1, LRRN2, LRRN3, LRRTM1, LRRTM3, LRRTM4, LTB4R, LTB4R2, LTBP1, LTBP4, LTK, LY75, LY9, LY96, LYVE1, MARCO,
MAS1, MAS1L, MBL2, MC1R, MC2R, MC3R, MC4R, MC5R, MCC, MCHR1, MCHR2, MERTK, MET, MFSD6, MILR1, MLNR, MMD, MPL, MR1, MRC1, MRC2, MRGPRD, MRGPRE, MRGPRF, MRGPRG,
MRGPRX1, MRGPRX2, MRGPRX3, MRGPRX4, MSR1, MST1R, MTNR1A, MTNR1B, MUSK, MYOT, NCR1, NCR2, NCR3, NECTIN1, NECTIN2, NFAM1, NGFR, NKX3-1, NLGN1, NLGN3, NLRP1, NLRP6, NMBR, NMUR1, NMUR2,
NOD1, NOD2, NOTCH1, NOTCH2, NOTCH3, NOTCH4, NPBWR1, NPBWR2, NPC1, NPFFR1, NPFFR2, NPR1, NPR2, NPR3, NPSR1, NPY, NPY1R, NPY2R, NPY4R, NPY4R2, NPY5R, NPY6RP, NR1D1, NR1D2, NR1H2,
NR1H3, NR1H4, NR1I2, NR1I3, NR2C1, NR2C2, NR2E1, NR2E3, NR2F1, NR2F2, NR2F6, NR3C1, NR3C2, NR4A1, NR4A2, NR4A3, NR5A1, NR5A2, NR6A1, NRP1, NRP2, NRXN1, NRXN2, NRXN3, NTRK1,
NTRK2, NTRK3, NTSR1, NTSR2, NYX, OGFR, OGFRL1, OPN1LW, OPN1MW, OPN1MW2, OPN1MW3, OPN1SW, OPN3, OPN4, OPN5, OPRD1, OPRK1, OPRL1, OPRM1, OR10A2, OR10A3, OR10A4, OR10A5, OR10A6, OR10A7,
OR10AC1, OR10AD1, OR10AG1, OR10C1, OR10D3, OR10D4P, OR10G2, OR10G3, OR10G4, OR10G6, OR10G7, OR10G8, OR10G9, OR10H1, OR10H2, OR10H3, OR10H4, OR10H5, OR10J1, OR10J3, OR10J4, OR10J5, OR10J6P, OR10K1, OR10K2,
OR10P1, OR10Q1, OR10R2, OR10S1, OR10T2, OR10V1, OR10W1, OR10X1, OR10Z1, OR11A1, OR11G2, OR11H1, OR11H12, OR11H2, OR11H4, OR11H6, OR11H7, OR11L1, OR12D1, OR12D2, OR12D3, OR13A1, OR13C2, OR13C3, OR13C4,
OR13C5, OR13C6P, OR13C7, OR13C8, OR13C9, OR13D1, OR13F1, OR13G1, OR13H1, OR13J1, OR14A16, OR14A2, OR14C36, OR14I1, OR14J1, OR14K1, OR14L1, OR1A1, OR1A2, OR1B1, OR1C1, OR1D2, OR1D4, OR1D5, OR1E1,
OR1E2, OR1E3, OR1F1, OR1F12P, OR1F2P, OR1G1, OR1I1, OR1J1, OR1J2, OR1J4, OR1K1, OR1L1, OR1L3, OR1L4, OR1L6, OR1L8, OR1M1, OR1N1, OR1N2, OR1P1, OR1Q1, OR1R1, OR1S1, OR1S2, OR2A1,
OR2A12, OR2A14, OR2A2, OR2A25, OR2A4, OR2A42, OR2A5, OR2A7, OR2AE1, OR2AG1, OR2AG2, OR2AJ1, OR2AK2, OR2AP1, OR2AT4, OR2B11, OR2B2, OR2B3, OR2B6, OR2B8, OR2C1, OR2C3, OR2D2, OR2D3, OR2F1,
OR2F2, OR2G2, OR2G3, OR2G6, OR2H1, OR2H2, OR2I1, OR2J1, OR2J2, OR2J3, OR2K2, OR2L13, OR2L2, OR2L3, OR2L5, OR2L8, OR2M2, OR2M3, OR2M4, OR2M5, OR2M7, OR2S2, OR2T1, OR2T10, OR2T11,
OR2T12, OR2T2, OR2T27, OR2T29, OR2T3, OR2T33, OR2T34, OR2T35, OR2T4, OR2T5, OR2T6, OR2T7, OR2T8, OR2V1, OR2V2, OR2W1, OR2W3, OR2W5, OR2W6P, OR2Y1, OR2Z1, OR3A1, OR3A2, OR3A3, OR4A15,
OR4A16, OR4A47, OR4A4P, OR4A5, OR4A8, OR4B1, OR4C11, OR4C12, OR4C13, OR4C15, OR4C16, OR4C3, OR4C45, OR4C46, OR4C5, OR4C6, OR4D1, OR4D10, OR4D11, OR4D2, OR4D5, OR4D6, OR4D9, OR4E1, OR4E2,
OR4F15, OR4F16, OR4F17, OR4F21, OR4F29, OR4F3, OR4F4, OR4F5, OR4F6, OR4K1, OR4K13, OR4K14, OR4K15, OR4K17, OR4K2, OR4K3, OR4K5, OR4L1, OR4M1, OR4M2, OR4M2B, OR4N2, OR4N4, OR4N5, OR4P4,
OR4Q2, OR4Q3, OR4S1, OR4S2, OR4X1, OR4X2, OR51A2, OR51A4, OR51A7, OR51B2, OR51B4, OR51B5, OR51B6, OR51C1, OR51D1, OR51E1, OR51E2, OR51F1, OR51F2, OR51G1, OR51G2, OR51H1, OR51I1, OR51I2, OR51J1,
OR51L1, OR51M1, OR51Q1, OR51S1, OR51T1, OR51V1, OR52A1, OR52A4P, OR52A5, OR52B2, OR52B4, OR52B6, OR52D1, OR52E1, OR52E2, OR52E4, OR52E5, OR52E6, OR52E8, OR52H1, OR52I1, OR52I2, OR52J3, OR52K1, OR52K2,
OR52L1, OR52L2P, OR52M1, OR52N1, OR52N2, OR52N4, OR52N5, OR52P1, OR52R1, OR52W1, OR52Z1, OR56A1, OR56A3, OR56A4, OR56A5, OR56B1, OR56B2, OR56B4, OR5A1, OR5A2, OR5AC1, OR5AC2, OR5AK2, OR5AK3P, OR5AL1,
OR5AN1, OR5AP2, OR5AR1, OR5AS1, OR5AU1, OR5B12, OR5B17, OR5B2, OR5B21, OR5B3, OR5BS1, OR5C1, OR5D13, OR5D14, OR5D16, OR5D18, OR5D3, OR5F1, OR5G3, OR5H1, OR5H14, OR5H15, OR5H2, OR5H6, OR5H8,
OR5I1, OR5J2, OR5K1, OR5K2, OR5K3, OR5K4, OR5L1, OR5L2, OR5M1, OR5M10, OR5M11, OR5M3, OR5M8, OR5M9, OR5P2, OR5P3, OR5T1, OR5T2, OR5T3, OR5V1, OR5W2, OR6A2, OR6B1, OR6B2, OR6B3,
OR6C1, OR6C2, OR6C3, OR6C4, OR6C6, OR6C65, OR6C68, OR6C70, OR6C74, OR6C75, OR6C76, OR6F1, OR6J1, OR6K2, OR6K3, OR6K6, OR6M1, OR6N1, OR6N2, OR6P1, OR6Q1, OR6S1, OR6T1, OR6V1, OR6X1,
OR6Y1, OR7A10, OR7A17, OR7A2P, OR7A5, OR7C1, OR7C2, OR7D2, OR7D4, OR7E24, OR7G1, OR7G2, OR7G3, OR8A1, OR8B12, OR8B2, OR8B3, OR8B4, OR8B8, OR8D1, OR8D2, OR8D4, OR8G1, OR8G2P, OR8G3,
OR8G5, OR8H1, OR8H2, OR8H3, OR8I2, OR8J1, OR8J2, OR8J3, OR8K1, OR8K3, OR8K5, OR8S1, OR8U1, OR8U3, OR8U8, OR8U9, OR9A1P, OR9A2, OR9A4, OR9G1, OR9G4, OR9G9, OR9H1, OR9I1, OR9K2,
OR9Q1, OR9Q2, OSCAR, OSMR, OXER1, OXGR1, OXTR, P2RX1, P2RX2, P2RX3, P2RX4, P2RX5, P2RX6, P2RX7, P2RY1, P2RY10, P2RY11, P2RY12, P2RY13, P2RY14, P2RY2, P2RY4, P2RY6, P2RY8, PAQR5,
PAQR6, PAQR7, PAQR8, PAQR9, PAX8, PDCD1, PDE3A, PDGFRA, PDGFRB, PDGFRL, PEAR1, PECAM1, PGLYRP1, PGLYRP2, PGLYRP3, PGLYRP4, PGR, PGRMC2, PIGR, PILRA, PILRB, PKD1, PKD1L3, PKD2L1, PKHD1,
PKHD1L1, PLA2R1, PLAUR, PLXNA1, PLXNA2, PLXNA3, PLXNA4, PLXNB1, PLXNB2, PLXNB3, PLXNC1, PLXND1, PPARA, PPARD, PPARG, PRLHR, PRLR, PRNP, PROCR, PROKR1, PROKR2, PRTG, PTAFR, PTCH1, PTCH2,
PTGDR, PTGDR2, PTGER1, PTGER2, PTGER3, PTGER4, PTGFR, PTGIR, PTH1R, PTH2R, PTK7, PTPN6, PTPRA, PTPRB, PTPRC, PTPRD, PTPRE, PTPRF, PTPRG, PTPRH, PTPRK, PTPRM, PTPRN2, PTPRO, PTPRR,
PTPRT, PTPRU, PTPRZ1, PVR, PVRIG, PYCARD, QRFPR, RAMP1, RAMP2, RAMP3, RARA, RARB, RARG, RECK, RET, RGMA, RGMB, RGR, RHO, RIGI, RNF139, ROBO1, ROBO2, ROBO4, ROR1,
ROR2, RORA, RORB, RORC, ROS1, RRBP1, RRH, RTBDN, RTN4R, RTN4RL1, RTN4RL2, RXFP1, RXFP2, RXFP3, RXFP4, RXRA, RXRB, RXRG, RYK, S1PR1, S1PR2, S1PR3, S1PR4, S1PR5, SCARA5,
SCARB1, SCARB2, SCARF1, SCN7A, SCTR, SDC4, SEC62, SEC63, SELE, SELENOS, SELP, SEMA4D, SIGLEC7, SIGLEC8, SIGMAR1, SLAMF1, SLAMF6, SLAMF7, SLAMF8, SLAMF9, SLC1A5, SLC20A1, SLC20A2, SLC22A17, SLC39A9,
SLC52A2, SMO, SORCS1, SORCS2, SORCS3, SOSTDC1, SPHK1, SPHK2, SPN, SQSTM1, SREBF1, SSTR1, SSTR2, SSTR3, SSTR4, SSTR5, STAT3, STRA6, SUCNR1, TAAR1, TAAR2, TAAR3P, TAAR5, TAAR6, TAAR8,
TAAR9, TACR1, TACR2, TACR3, TAPT1, TARM1, TAS1R1, TAS1R2, TAS1R3, TAS2R1, TAS2R10, TAS2R13, TAS2R14, TAS2R16, TAS2R19, TAS2R2, TAS2R20, TAS2R3, TAS2R30, TAS2R31, TAS2R38, TAS2R39, TAS2R4, TAS2R40, TAS2R41,
TAS2R42, TAS2R43, TAS2R45, TAS2R46, TAS2R5, TAS2R50, TAS2R60, TAS2R7, TAS2R8, TAS2R9, TBXA2R, TEK, TEX264, TGFBR1, TGFBR2, TGFBR3, TGFBR3L, THBD, THRA, THRB, TIE1, TIGIT, TLR1, TLR10, TLR2,
TLR3, TLR4, TLR5, TLR6, TLR7, TLR8, TLR9, TM2D1, TM2D2, TM2D3, TMEM123, TMEM63A, TMEM63B, TMEM63C, TMIGD2, TMIGD3, TNFRSF10A, TNFRSF10B, TNFRSF11A, TNFRSF11B, TNFRSF13B, TNFRSF13C, TNFRSF14, TNFRSF17, TNFRSF18,
TNFRSF19, TNFRSF1A, TNFRSF1B, TNFRSF25, TNFRSF4, TNFRSF8, TNFRSF9, TPRA1, TRAC, TRAM1, TREM1, TREM2, TREML1, TREML2, TREML4, TRGC2, TRHR, TRIL, TRIM5, TRPA1, TRPV1, TRPV4, TSHR, TSPO, TYRO3,
UNC5A, UNC5B, UNC5C, UNC5CL, UNC5D, UTS2R, VAC14, VASN, VDR, VIPR1, VIPR2, VLDLR, VN1R1, VN1R17P, VN1R2, VN1R3, VN1R4, VN1R5, VSTM1, XCR1, ZACN, ZBP1, ZNF219, ZP2
